# ABT1

Organism: Homo sapiens
Source: Enrichr library huMAP
Set type: proteins that physically interact with the named protein or belong to its complex
Resource: http://proteincomplexes.org/

Genes (21):
TENT4B, POP1, LYAR, RRP8, NOP53, XRN2, DHX30, CCDC137, DDX27, NSD2, FTSJ3, DDX24, SRP72, LIN28B, GNL2, RPS13, NKRF, GLYR1, ZNF512, DDX31, MPHOSPH10
